# fibrous dysplasia

Organism: Rattus norvegicus
Source: Rat Genome Database disease ontology annotations
Evidence codes: ISO sequence orthology

A bone remodeling disease that results in the destruction of normal bone and replacing it with fibrous bone tissue.

Genes annotated directly (1):
- Nono (non-POU domain containing, octamer-binding): ISO from ClinVar PMID:25741868

Identifier: DOID:0080031
Parent terms: is a bone remodeling disease
